mineral metabolism disease
Homo sapiens, Harmonizome dataset DISEASES Text-mining Gene-Disease Association Evidence Scores

An acquired metabolic disease that is characterized by abnormal mineral metabolism. (Human Disease Ontology, DOID_0050032)

Set type: disease
Association: gene-disease associations from automated text-mining of biomedical literature
Measurement: association by text-mining

Genes (543):
PTH, PTHLH, FGF23, CASR, CALCA, ALPL, ALPP, ALPG, REN, PHEX, CLDN16, GALNT3, KL, VDR, CLCN5, MGAM, SLC12A3, CYP27B1, BGLAP, SLC34A3, POMC, KCNJ1, EMP1, ALB, SLC34A1,
AGXT, CLCNKB, CP, CLDN19, CYP24A1, INS, MEN1, MEPE, STC1, PDLIM1, SLC12A1, NR3C2, DNAH8, PTH1R, SAMD9, GNAS, COL6A1, FTL, AP2S1, GAST, ACE, HFE, FTH1, TNFRSF11B, HSD11B2,
TF, SPP1, CDC73, FGF1, AHSG, AVP, MGP, GRHPR, STX16, B2M, AQP2, TRPV5, BSND, ATP6V1B1, CYP11B2, SST, DMP1, CYP17A1, TNFSF11, VIP, FAM20C, FAM20A, OCRL, SLC26A3, KNTC1,
GC, IL6, TRPV6, XPO4, SFRP4, HEPH, CACNA1S, ENPP1, KCNJ12, IGF1, SLC20A2, GCG, ACP3, SLC34A2, FBN2, CHGA, PIK3C2A, IL1A, CD79A, SAMD9L, HAMP, CENPB, PPY, ATP6V0A4, TRPM6,
RET, GOT1, RUNX2, TFR2, GOT2, KCNE1, ATP11A, SPTA1, NR3C1, S100G, ELN, MB, IL2, SLC20A1, CRP, SCN4A, TGFB1, SLC26A1, CALB1, IL1B, TNFRSF11A, KCNQ1, LYZ, TNF, SKA1,
SEPTIN4, HJV, SOST, PRL, GNA11, CRH, KCNMA1, CYP11B1, CDAN1, SLC40A1, FGFR1, CENPS, SLC13A1, TRH, ATP4A, FURIN, KCNE3, CD4, ANXA7, CALCR, CSN1S1, NEK8, FXYD2, KCNH2, ENO2,
TRPV4, NPSR1, PANK2, MTOR, SP7, GCM2, ATP12A, NPPA, FBXL20, BMP2, RHBG, CLDN10, SCNN1G, SCNN1B, COLQ, PDXP, IBSP, SLC4A1, KCNJ2, CA2, TFRC, EFL1, ALG10B, NUBPL, CALN1,
SLC11A2, KHDRBS3, GASK1B, FA2H, NIPBL, NHERF1, GPRC6A, SPINK1, SLC9A3, CHPF, FGFR4, COL1A2, CALM3, CALM2, CALM1, SLC25A20, NMD3, ASRGL1, POLI, LRP2, TLCD4, FRZB, WNK4, HRAS, SPTBN1,
KCNJ16, RNF115, LTA, DKK1, KCNE2, GALNT8, SFXN1, CCL3, KCNJ5, CA1, GHRH, RGL2, MORC3, FGF7, PIGA, VPS41, CARS1, UMOD, GLRA2, BMP7, ANXA2, GTF2I, TPPP2, OAF, KLK3,
TCF3, GGT1, CCK, AFP, ATP13A4, UBE2Q1, TMTC1, CLDN14, RTP2, TG, CLCN4, FAM20B, LRRC4C, HPX, THRAP3, SLC9A2, F2, NLE1, TALDO1, COPG1, FOCAD, ESR1, TCF4, RHCG, STC2,
GNA15, LIMK1, VCY, FGF2, VCY1B, CCND1, SLC25A28, AKT1, CSF2, SIX2, MTDH, GALNT13, SYP, DLL1, SPARC, HSD3B1, SLC9A5, WNK1, GNRH1, GIP, PTH2, FGFR3, RBM25, CD38, CYP3A4,
DCT, FDPS, LBR, LAMB4, SLC9A9, AVPR2, NIM1K, CYP26C1, GAS6, H1-4, NLRP7, SCN5A, KCNJ14, MED1, KRT37, EGF, CENPE, LCK, SLC33A1, HYI, OSGEP, GALNT15, BCS1L, WDR45, CNNM2,
PLA2G6, GPI, ATP13A2, DCAF17, GALNT12, C19orf12, SLC17A1, ATP7A, FAM3C, CYBRD1, UBR5, STAC, CLDN8, WRNIP1, CHRNB1, IREB2, COASY, SRA1, CDON, CLCN3, CHRND, COIL, PANK1, TAGLN, GDF6,
KLHL17, CSDE1, CA10, FGF19, LINS1, CUBN, CLCNKA, CHRNE, CFAP74, MCOLN1, ABCC6, BMP6, LHB, TMPO, ATP7B, FAH, TPRG1L, NUCLEOLIN, TRIM24, KRT86, PLA2G1B, SFMBT1, MAD2L2, SDHD, AGAP2,
APRT, FXN, PPP1R10, LTO1, BIN3, HP, SFRP1, HPRT1, HPR, CLEC2A, SRY, GALNT2, CLDN18, EFNA5, RARS1, ALAS2, ADD3, CHRNA1, GRB14, SEC23B, ABCD1, HMOX1, LTF, DSPP, HCG4P11,
HLA-F, SIX6, RRM2B, SLC26A6, GUSB, INSC, SLC15A3, CCDC34, UBA52, SLC22A12, BCL7B, LDHD, FGF6, AP2B1, ETS1, SDF4, HDAC11, SLC25A37, NFATC1, SFTPA1, TBL2, MSMB, CYP26A1, PRKCZ, TPCN2,
SNX10, HIP1, RPS19BP1, IL2RA, MIR4315-2, MIR4315-1, PROC, KCNN2, AKAP13, KCNN1, WNT10A, KCNJ10, KCNE4, SLC4A8, KRT10, SLC26A7, KCNE5, SLC9A6, HLA-A, HSD11B1, ZNF197, SLC29A1, ADRB2, ALG10, FBN1,
CD79B, ACLY, SGK1, PROS1, H1-10, KCNN3, KCNH4, GJA1, NCOA1, HARS1, SLC9A1, MRAP, FGF14, KCNA5, AMPD1, SULT2A1, USB1, CYP11A1, TRIM21, KCNK3, ATP1B1, TARS2, SACK1H, SLC26A4, CDK5R1,
KCNQ5, BHLHE22, GRIP1, TOP1, CENPC, HBB, ACO2, FBLL1, IGFBP3, WDHD1, HSD17B6, TWNK, RREB1, GADD45G, COL2A1, A1BG, WRN, NBL1, MSX2, TIGAR, FAM131C, PIGY, SPTB, DUOXA1, GDNF,
RICTOR, CYTL1, COMP, FGF20, HTR1F, BCKDHA, PHB2, UBTF, RHCE, SEPTIN1, SI, ADO, CRPPA, SFTPB, PPP3CA, NAGS, SOX5, CD6, IGFBP2, B4GALT1, SLC5A4, ATP1A4, USF2, TFAP2B, ATP6V0A2,
PPA1, EDN3, BMP3, CLDN5, SLC22A6, HRC, P2RX4, NPY1R, ELANE, A4GALT, TRPM4, SNRNP70, ST6GALNAC1, TPD52, PLAT, GAPDH, SPTAN1, NAB2, SAMD11, B4GALNT1, HBA1, KRT38, KCNK9, LRP4, ENAM,
KAT8, ATP2B1, BMP4, ANGPTL3, UBB, CA13, ALX1, TMEM127, BAZ1B, POLB, AQP1, CYCS, CASP3, UROD, AXL, KCNJ11, HBA2, ALPI
